Organism: Rattus norvegicus
Source: miEAA, GO Annotations indirect mature

microRNAs (1):
- rno-miR-101a-3p

microRNA set: male germ-line sex determination (GO:0019100)
